# negative regulation of oligodendrocyte differentiation

Organism: Bos taurus
Source: Gene Ontology annotations
Aspect: biological process
Evidence codes: IEA electronic annotation; ISS sequence or structural similarity

Any process that stops, prevents, or reduces the frequency, rate or extent of oligodendrocyte differentiation.

Genes annotated directly (3):
- TMEM98 (transmembrane protein 98): involved in, IEA; ISS
- NOTCH1 (notch receptor 1): involved in, IEA
- HES1 (hes family bHLH transcription factor 1): involved in, IEA; ISS

Identifier: GO:0048715
Synonyms: down regulation of oligodendrocyte differentiation; down-regulation of oligodendrocyte differentiation; downregulation of oligodendrocyte differentiation
Parent terms: is a negative regulation of glial cell differentiation; is a regulation of oligodendrocyte differentiation
Regulates: negatively regulates oligodendrocyte differentiation
